Organism: Homo sapiens
Source: Harmonizome dataset TargetScan Predicted Conserved microRNA Targets
Set type: microRNA
Association: target gene-microRNA associations predicted using conserved miRNA seed sequences
Measurement: association by computational motif search

Genes (132):
GABRE, NALF2, MAK16, TMED9, ATP2A2, LOC100130705, TSEN54, CAMKV, SLC48A1, MTREX, MED29, WDR35, TREM1, IHO1, RAB15, IFRD2, KLHL18, TMX2, OTUD5, SFXN3, PSMD8, CALR, OLA1, GIT1, GPX4,
PIANP, CD34, TEAD3, SPATA2, EYA3, SMO, TIMM17B, IHH, SMAD7, RORB, IRAG1, PGP, SERF2, ARHGAP31, CLN6, ATP2C1, RASSF8, DGKD, ZBTB47, IL6R, CD36, MBD6, NXF1, RNF121, NR3C2,
SRGAP3, ILRUN, TPM3, MOSMO, PRICKLE1, RIMS1, BRD3, UBE2O, MAP3K13, SMG5, PTAFR, KMT2D, FAM169A, CASQ1, SNX9, BCL11A, YTHDC1, SF3B3, MTR, REV3L, CAMSAP3, STIP1, ACTR1A, GSG1L, PIK3C2B,
CHMP4C, ZFP91, PITPNM2, KIF3A, SETBP1, CAMK2B, NFIX, FBXW7, MFN1, BRD2, MYLK4, KAT7, GET3, HNRNPUL2, CELF3, ERI3, PPP1R3F, GTPBP2, RBM14, RELT, ATXN7L3, CREBZF, SINHCAF, MUC20, ZFP36,
GGA2, RAB4B, KLHL29, POU6F1, AEN, GXYLT1, BIN1, IER2, MEX3A, ARK2C, SUDS3, IMPG2, NRK, SMAD4, ERC1, DAGLA, NOTCH3, MAGIX, PTMS, KLF6, CHRNB2, XPO4, CRTAP, FAIM2, KLF12,
RNF44, SHROOM4, LIF, SOX12, FMNL3, PXMP4, IFFO2

Set: hsa-miR-4758-3p
Link: http://www.targetscan.org/cgi-bin/targetscan/vert_70/targetscan.cgi?mirg=hsa-miR-4758-3p
